Relations of Homo sapiens ZNRF2 in curated interaction databases, through Pathway Commons

ZNRF2 interacts with ABCA2 (BioGRID) [PMID 33961781]; AKTIP (BioGRID) [PMID 32265276]; ANKRD28 (BioGRID) [PMID 27244671, 33961781]; ANKRD44 (BioGRID) [PMID 33961781]; ANKRD52 (BioGRID) [PMID 33961781]; ARHGEF2 (BioGRID) [PMID 33961781]; ATP1A1 (BioGRID) [PMID 22797923]; ATP1A2 (BioGRID) [PMID 22797923]; ATP6V0A2 (BioGRID) [PMID 27244671]; CCDC8 (BioGRID) [PMID 24711643]; CGB1 (BioGRID) [PMID 33961781]; CHCHD4 (BioGRID) [PMID 33961781]; DDX39A (BioGRID) [PMID 32393512]; EEA1 (BioGRID) [PMID 33961781]; ELAVL1 (BioGRID) [PMID 19322201]; KLHDC10 (BioGRID) [PMID 33961781]; LAMTOR1 (BioGRID) [PMID 27244671]; MLST8 (BioGRID) [PMID 27244671]; MTOR (BioGRID) [PMID 27244671]; MYH3 (BioGRID) [PMID 33961781]; NCKAP5 (BioGRID) [PMID 33961781]; PPP6C (BioGRID) [PMID 27244671]; PPP6R1 (BioGRID) [PMID 33961781]; PPP6R2 (BioGRID) [PMID 33961781]; PPP6R3 (BioGRID) [PMID 27244671].
ZNRF2 interacts with RPTOR (BioGRID) [PMID 27244671]; SLC37A4 (BioGRID) [PMID 35271311]; TLN1 (BioGRID) [PMID 33961781]; UBC (BioGRID) [PMID 22797923]; UBE2D1 (BioGRID) [PMID 19690564, 32265276]; UBE2D2 (BioGRID) [PMID 19690564, 32265276]; UBE2D3 (BioGRID) [PMID 19690564, 32265276]; UBE2D4 (BioGRID) [PMID 19690564]; UBE2E1 (BioGRID) [PMID 18615712, 32265276]; UBE2E2 (BioGRID) [PMID 32265276]; UBE2E3 (BioGRID) [PMID 32265276]; UBE2N (IntAct/BioGRID) [PMID 16215985, 18615712, 19690564, 22797923, 27173435, 32265276]; UBE2T (BioGRID) [PMID 32265276]; UBE2V1 (BioGRID) [PMID 32265276]; UBE2W (BioGRID) [PMID 32265276]; WDR5B (IntAct/BioGRID) [PMID 28514442, 33961781]; XPO1 (BioGRID) [PMID 26673895]; YWHAG (IntAct/BioGRID) [PMID 36931259]; YWHAH (IntAct/BioGRID) [PMID 36931259]; YWHAQ (BioGRID) [PMID 22797923, 23444366]; ZNRF1 (BioGRID) [PMID 22797923].